Disease: Retinal Diseases
Species: Homo sapiens
Database: DisGeNET, all sources
UMLS: C0035309
Class: Disease or Syndrome

Score 0.3 or more (27):
- THY1 (Thy-1 cell surface antigen)
- TREX1 (three prime repair exonuclease 1)
- TNF (tumor necrosis factor)
- VEGFA (vascular endothelial growth factor A)
- RPE65 (retinoid isomerohydrolase RPE65)
- ICAM1 (intercellular adhesion molecule 1)
- SIRT1 (sirtuin 1)
- FZD4 (frizzled class receptor 4)
- MMP9 (matrix metallopeptidase 9)
- NOS2 (nitric oxide synthase 2)
- OCLN (occludin)
- CHAT (choline O-acetyltransferase)
- COL9A1 (collagen type IX alpha 1 chain)
- HMOX1 (heme oxygenase 1)
- IFNA2 (interferon alpha 2)
- MTNR1A (melatonin receptor 1A)
- PDGFB (platelet derived growth factor subunit B)
- PKD2 (polycystin 2, transient receptor potential cation channel)
- PTPRC (protein tyrosine phosphatase receptor type C)
- ATXN1 (ataxin 1)
- TTPA (alpha tocopherol transfer protein)
- VIM (vimentin)
- SDCCAG8 (SHH signaling and ciliogenesis regulator SDCCAG8)
- VSX1 (visual system homeobox 1)
- MIR182 (microRNA 182)
- MIR183 (microRNA 183)
- MIR96 (microRNA 96)

Score 0.1 to 0.3 (126):
- PRPH2 (peripherin 2)
- GFAP (glial fibrillary acidic protein)
- AQP4 (aquaporin 4)
- SERPINA3 (serpin family A member 3)
- ABCA4 (ATP binding cassette subfamily A member 4)
- CASP3 (caspase 3)
- CAT (catalase)
- MAP2K3 (mitogen-activated protein kinase kinase 3)
- GRK1 (G protein-coupled receptor kinase 1)
- UCHL1 (ubiquitin C-terminal hydrolase L1)
- APOE (apolipoprotein E)
- TULP1 (TUB like protein 1)
- GCK (glucokinase)
- INS (insulin)
- KIF11 (kinesin family member 11)
- HNF1A (HNF1 homeobox A)
- BRAF (B-Raf proto-oncogene, serine/threonine kinase)
- CDH3 (cadherin 3)
- CTNS (cystinosin, lysosomal cystine transporter)
- HNF4A (hepatocyte nuclear factor 4 alpha)
- IDUA (alpha-L-iduronidase)
- IL10 (interleukin 10)
- MT-ATP6 (mitochondrially encoded ATP synthase 6)
- PTCH1 (patched 1)
- STAT3 (signal transducer and activator of transcription 3)
- TLR4 (toll like receptor 4)
- KLHL7 (kelch like family member 7)
- C1QTNF5 (C1q and TNF related 5)
- AGXT (alanine--glyoxylate aminotransferase)
- ALB (albumin)
- ALDH3A2 (aldehyde dehydrogenase 3 family member A2)
- AKR1B1 (aldo-keto reductase family 1 member B)
- FAS (Fas cell surface death receptor)
- ABCC6 (ATP binding cassette subfamily C member 6)
- BLK (BLK proto-oncogene, Src family tyrosine kinase)
- C4A (complement C4A (Chido/Rodgers blood group))
- CDK4 (cyclin dependent kinase 4)
- CDKN2A (cyclin dependent kinase inhibitor 2A)
- CDKN2B (cyclin dependent kinase inhibitor 2B)
- CEL (carboxyl ester lipase)
- CCR1 (C-C motif chemokine receptor 1)
- COL2A1 (collagen type II alpha 1 chain)
- COL11A1 (collagen type XI alpha 1 chain)
- CTLA4 (cytotoxic T-lymphocyte associated protein 4)
- ACE (angiotensin I converting enzyme)
- ERCC2 (ERCC excision repair 2, TFIIH core complex helicase subunit)
- ERCC3 (ERCC excision repair 3, TFIIH core complex helicase subunit)
- ERCC4 (ERCC excision repair 4, endonuclease catalytic subunit)
- ERCC5 (ERCC excision repair 5, endonuclease)
- FGFR1 (fibroblast growth factor receptor 1)
- HADHA (hydroxyacyl-CoA dehydrogenase trifunctional multienzyme complex subunit alpha)
- HBB (hemoglobin subunit beta)
- HFE (homeostatic iron regulator)
- HLA-B (major histocompatibility complex, class I, B)
- HLA-DPA1 (major histocompatibility complex, class II, DP alpha 1)
- HLA-DPB1 (major histocompatibility complex, class II, DP beta 1)
- IL12A (interleukin 12A)
- IL12B (interleukin 12B)
- PDX1 (pancreatic and duodenal homeobox 1)
- KCNJ11 (potassium inwardly rectifying channel subfamily J member 11)
- KRAS (KRas proto-oncogene, GTPase)
- LETM1 (leucine zipper and EF-hand containing transmembrane protein 1)
- MC1R (melanocortin 1 receptor)
- MEFV (MEFV innate immunity regulator, pyrin)
- MGMT (O-6-methylguanine-DNA methyltransferase)
- MITF (melanocyte inducing transcription factor)
- MTTP (microsomal triglyceride transfer protein)
- MT-TE (mitochondrially encoded tRNA glutamic acid)
- MT-TK (mitochondrially encoded tRNA lysine)
- MT-TL1 (mitochondrially encoded tRNA leucine 1 (UUA/G))
- MYO5A (myosin VA)
- NDUFB8 (NADH:ubiquinone oxidoreductase subunit B8)
- NDUFS2 (NADH:ubiquinone oxidoreductase core subunit S2)
- NEU1 (neuraminidase 1)
- NEUROD1 (neuronal differentiation 1)
- PAX4 (paired box 4)
- ENPP1 (ectonucleotide pyrophosphatase/phosphodiesterase 1)
- SERPINF1 (serpin family F member 1)
- PEX7 (peroxisomal biogenesis factor 7)
- PHYH (phytanoyl-CoA 2-hydroxylase)
- PLOD1 (procollagen-lysine,2-oxoglutarate 5-dioxygenase 1)
- PLXNA2 (plexin A2)
- PROS1 (protein S)
- PRTN3 (proteinase 3)
- RHO (rhodopsin)
- RPGR (retinitis pigmentosa GTPase regulator)
- STAT4 (signal transducer and activator of transcription 4)
- ABCC8 (ATP binding cassette subfamily C member 8)
- SURF1 (SURF1 cytochrome c oxidase assembly factor)
- MLX (MAX dimerization protein MLX)
- TERT (telomerase reverse transcriptase)
- BEST1 (bestrophin 1)
- NSD2 (nuclear receptor binding SET domain protein 2)
- NELFA (negative elongation factor complex member A)
- KLRC4 (killer cell lectin like receptor C4)
- BAP1 (BRCA1 associated deubiquitinase 1)
- KLF11 (KLF transcription factor 11)
- DPM1 (dolichyl-phosphate mannosyltransferase subunit 1, catalytic)
- AP5Z1 (adaptor related protein complex 5 subunit zeta 1)
- SCO2 (synthesis of cytochrome C oxidase 2)
- HUWE1 (HECT, UBA and WWE domain containing E3 ubiquitin protein ligase 1)
- MAPRE2 (microtubule associated protein RP/EB family member 2)
- TRIM32 (tripartite motif containing 32)
- TXN2 (thioredoxin 2)
- POT1 (protection of telomeres 1)
- NDUFAF3 (NADH:ubiquinone oxidoreductase complex assembly factor 3)
- MMACHC (metabolism of cobalamin associated C)
- APPL1 (adaptor protein, phosphotyrosine interacting with PH domain and leucine zipper 1)
- PTPN22 (protein tyrosine phosphatase non-receptor type 22)
- TINF2 (TERF1 interacting nuclear factor 2)
- NDUFAF1 (NADH:ubiquinone oxidoreductase complex assembly factor 1)
- SAR1B (secretion associated Ras related GTPase 1B)
- ERAP1 (endoplasmic reticulum aminopeptidase 1)
- TERF2IP (TERF2 interacting protein)
- MCOLN1 (mucolipin TRP cation channel 1)
- NOD2 (nucleotide binding oligomerization domain containing 2)
- ACD (ACD shelterin complex subunit and telomerase recruitment factor)
- GNPTAB (N-acetylglucosamine-1-phosphate transferase subunits alpha and beta)
- PANK2 (pantothenate kinase 2)
- TMEM107 (transmembrane protein 107)
- IL23R (interleukin 23 receptor)
- ASXL1 (ASXL transcriptional regulator 1)
- TUBB (tubulin beta class I)
- MFSD8 (major facilitator superfamily domain containing 8)
- UBAC2 (UBA domain containing 2)
- IL12A-AS1 (IL12A antisense RNA 1)

Score below 0.1, mostly text-mined (561):
EPO, HIF1A, AGT, IGF1, NOS3, SERPINE1, AIPL1, CRX, CFH, KDR, MTHFR, PON1, CRB1, AGER, AMD1, AMD1P2, ERG, GUCY2D, POLA1, RPE, TST, NR2E3, CERKL, BDNF, CACNA1F,
COL4A5, EDN1, HLA-DRB1, IL1B, IL6, REN, ROM1, TIMP3, PROM1, FGF21, SCG3, POLE4, PNPLA2, POLD4, EHMT1, CDHR1, RDH12, KCNV2, H3P5, ANGPT2, APOA1, CLN3, CNGA3, CNTF, CCN2,
CYBB, DPP4, GCG, GLP1R, HP, IFNG, CCN1, LGALS1, MT-CO2, NDP, NGF, NRL, PGF, PTGS2, RAC1, RDH5, RLBP1, CCL2, USH2A, ADIPOQ, ANGPTL4, POLE3, RCBTB1, RBM45, GOLGA6A,
RUMY2, RUMY1, MTCO2P12, H3P11, ACP1, PARP1, AGTR1, AHSG, APOB, ARG2, ATF4, BBS1, TSPO, VPS51, CD34, CGA, CGB3, CHRM3, MAP3K8, CTNNB1, CYP2C19, CYP2C9, CYP2C18, EGF, EPHB4,
FGF2, FN1, GAPDH, GNB3, HLA-A, HLA-DQA1, HLA-DQB1, HTC2, IGFBP3, IKBKB, IMPDH1, INSR, LAMP2, LEP, LPA, MMP2, NPY, NOTCH3, OTX2, PDE6C, PDGFRB, PON2, PPARA, PPARG, MAP2K7,
PRPH, PSMD9, MOK, RBP4, RGR, RS1, CXCL12, ST3GAL4, SLC2A1, SLC6A6, TCF7L2, TGFB1, ADAM9, UNC119, KL, ATG5, HDAC9, SIGMAR1, RAPGEF3, PROCR, NES, TSPAN12, DIANPH, IL37, NOX4,
AHI1, SUCNR1, RPGRIP1, PDZD7, FAM161A, RAX2, CGB5, CGB8, SCARA5, EYS, MALAT1, MIR150, ZGLP1, ACVRL1, ADA, ADCYAP1, ADH1B, ADM, ADORA2A, ADRA1A, ADRA2B, ADRB2, APLNR, AKT1, ALDH2,
ALOX12, ALOX5, ALOX15, ANGPT1, ANPEP, ANXA2, APOC3, AQP1, STS, SERPINC1, ATP1B1, BBS2, BBS4, CCND1, CFB, CXCR5, BMP4, BRS3, BSG, C1QBP, C3, C5AR1, CAD, CALCR, CALR,
CAST, CAV1, RUNX1, CD40, CD44, CD59, CD74, CETP, CHI3L1, CHM, CHRNA4, CCR3, CCR5, CCR7, COL8A1, COL8A2, COL11A2, COX8A, CLDN7, CPOX, CRK, CRP, CRYAB, MAPK14, CSF3,
CST3, CTSD, CX3CR1, CYP1B1, DBP, DCN, DCT, DDOST, DECR1, DMRT1, DRD2, RCAN1, EDN2, EDNRA, EFNB2, EMP2, F2RL1, F3, F9, FANCF, EFEMP1, FGF13, FOXO1, FLT4, GAD2,
GH1, GHSR, GJA1, GLO1, GLUL, GM2A, GNGT2, UTS2R, GPR42, GRB2, GRN, GSTM1, GSTT1, GUCA1A, GUCA1B, GUSB, HBA1, HBA2, HEXB, HGF, HLA-C, HMGA1, IGF2, IGFBP1, IGFBP5,
IGFBP6, IL1A, IL2, IL2RG, IL5, CXCL8, IMPG1, ING1, ITGAL, ITGB2, KCNJ13, KNG1, LAMB2, RPSA, LTB, SMAD2, MAK, MBP, MEF2C, KITLG, MMP10, MMP12, CD200, MST1, MT-ND5,
MTRR, MYO7A, MYP2, NCK1, NF2, NFATC2, NFATC4, NFE2L2, NFKB1, CCN3, NPR1, NPTX2, NPY2R, SLC11A2, NRDC, NTF3, NTRK1, TNFRSF11B, OPRM1, P2RX7, SERPINB2, CDK16, PDC, PEX1, ABCB1,
PIK3CA, PIK3CB, PIK3CD, PIK3CG, PLAU, PLD2, PLG, POU2F2, PRKCB, MAPK1, PSMB10, TAS2R38, PTX3, PXN, ALDH18A1, RARRES2, RBP3, RCVRN, RET, RP1, RPL41, RPS27A, CX3CL1, SELE, SELP,
SFRP1, SFRP5, SH3GL1, SHBG, SLC5A2, SLC22A2, SLPI, SNAI1, SOD1, SOD2, SPARC, SST, SSTR4, STC1, SULT1E1, SULT2A1, TEK, TM7SF2, TP53, TRPC5, PHLDA2, UBC, UCP1, VCAM1, VDR,
VEGFB, VEGFC, VHL, VLDLR, WNT5A, ALMS1, CXCR4, SCLC1, MAPKAPK3, MANF, PLA2G7, AIMP2, NR4A3, CCDC6, SLC14A2, USP11, USP9X, PLA2G6, CAVIN2, NCK2, IKBKG, CASK, MBTPS1, MPDZ, NR1I2,
APLN, SELENBP1, SOCS3, PKD2L1, TAAR5, CLDN1, DGKI, LPAR2, SLC24A1, LRAT, COX5A, GRAP2, NTN1, ABCG2, ITM2B, EIF2AK3, NR1D1, IQCB1, MFN2, BCL2L11, ABCB6, EDIL3, MERTK, SEMA3C, SLC19A2,
SIVA1, AHSA1, TXNIP, CXCR6, HPSE, PPARGC1A, NXPH3, STK38, MMRN1, ATF6, DKK1, SNRNP200, TTLL5, DNAJC13, SIRT4, SIRT3, LPAR3, RNF19A, ZNF385A, CHMP2B, POLDIP2, ABHD12, PRPF31, ABCA12, NPHP3,
NOX1, B3GAT1, HCAR1, TUBGCP4, HPGDS, ANGPTL3, RGCC, SETD2, PYCARD, TFPT, RDH8, IMPG2, TVP23B, MLXIPL, IFT52, TNFRSF12A, ISYNA1, IL17D, TREM1, CCHCR1, DLL4, CNGB3, SLC52A1, ENOX1, HEMGN,
MEG3, SAGE1, TENT5A, POMGNT1, IL26, ADCY10, MYO5C, MYDGF, SPHK2, ACKR3, CABP4, AGTRAP, AARS2, ACE2, TRPV4, LGR6, NYX, AGBL5, CENPK, FTO, SLC19A3, DDHD1, PLVAP, SESN2, JAM3,
ADGRV1, ARL6, AKT1S1, IL38, HDGFL2, TUBGCP6, MTG1, RP1L1, NLRP3, CYGB, NXNL1, MRGPRX3, MRGPRX4, DRAM2, CD200R1, GPR151, MUCL3, MAGEC3, PIWIL4, NRG4, VPS13B, OXER1, ADAMTS18, PAOX, ARL13B,
DLEU7, ATOH7, GPRC6A, IL27, FRMD3, MRGPRX1, IFNL3, POC1B, CCDC66, SLC9C1, CRB2, HCAR2, RD3, LINC-PINT, PCARE, MIR122, MIR125A, MIR126, MIR143, MIR181A2, MIR21, MIR22, MIR27B, MIR30A, MIR30B,
MIR31, MIR320A, MIR93, MIR99B, VN1R17P, GPR166P, MIR148B, MIR20B, HOTAIR, SOD2-OT1, LCA10
